Organism: Homo sapiens
Source: Enrichr library Tissue Protein Expression from ProteomicsDB
Set type: proteins with high abundance in a cell line or tissue by mass spectrometry
Resource: https://www.proteomicsdb.org/

Genes (301):
ABCC9 ACE2 ACTL6B ADCK1 ADCY3 ADGRL2 AGPAT4 ANKRD20A4P ANKRD30BL ANKRD36B ANXA13 APC APOL4 ARHGAP10 ARHGAP39 ARID3A ARK2N ATF7IP ATP6V0D2 B4GALT6 BCAN BCL2L12 BCR BHLHE40 BMP15
BMPR1B BMX BNIP3 BRAP BRPF3 BRWD1 BUD13 BUD23 C16orf95 C22orf15 CABLES1 CACNA1S CALCOCO1 CARD14 CARD8 CCDC122 CCDC81 CCNA2 CCNP CCNQ CD300LD CDK5RAP1 CILP2 CLDN9 CLTRN
CMYA5 CNTNAP5 COL4A3 COLEC12 COQ10A CPNE8 CPSF4L CTDNEP1 CXCR5 CYP27C1 DCAF12L1 DDA1 DENND4A DLG3 DLX3 DNAH14 DNAH9 DORIP1 EGR4 ERBB2 ESPNL FAM110C FAM117B FAM135B FAM182A
FAS FBXL12 FBXW4 FER1L6-AS2 FEZF2 FOLR1 FTHL17 GAB3 GALNTL5 GDE1 GGT7 GINS1 GINS4 GK2 GLB1L3 GLDC GLOD5 GPAT3 GPR143 GPRC5A GRIK4 H1-7 H2AZ2 H3-5 HAVCR1
HERPUD1 HHEX HIPK3 HKDC1 HLA-H HMHB1 ID4 IFI44 IL12B IL4I1 INA INS INTS6 IPCEF1 IQCH IQCJ IRS4 ITGAE IVNS1ABP KAT14 KCNF1 KDM2A KIAA1549 KIN KIRREL1
KL KLF16 KLHL25 KRABD1 KRCC1 KRT26 KSR1 KY LIN28A LINC01545 LINGO4 LRRC8C LRRC8D LRRC8E LSR MAGEA10 MAGEC1 MAGEC2 MALSU1 MAP6 MARCHF11 MARF1 MBNL2 MBOAT1 MED12
MED27 MED29 MED8 MIS12 MLLT1 MPEG1 MTCL2 MYF6 MYH3 NAA60 NACC1 NANOS1 NANP NBEAL1 NCKAP5L NFATC2IP NFXL1 NFYB NKX2-8 NLGN4Y NOS1 NOTCH1 NPHP4 NPHS1 NYAP1
OLFM2 OTOG PABPC3 PAPOLG PATJ PAX8 PCDHGA3 PDE11A PEG10 PIBF1 PIGB PIK3C2A PITX2 PLEKHA3 PLXDC1 PMCH POGK POGLUT2 POLE POLK POU1F1 PPP4R1L PPP4R4 PRMT8 PRODH
PTF1A PUM3 RAB11FIP5 RAB3B RAC3 RASIP1 RDH10 RFLNB RGS8 RHPN2 RIPK4 RLIG1 RNPC3 RP1 RTKN S1PR3 SATB2 SCN9A SCT SEMA7A SETD1A SH3YL1 SHQ1 SIRT7 SLC15A4
SLC20A2 SLC25A27 SLC25A30 SLC34A2 SLC35A1 SLC35B3 SLC38A1 SLC39A4 SMAGP SMG7 SMYD3 SOST SPATA7 SPRY1 SQLE ST3GAL3 STAU2 STMN3 SUGP2 SYT4 TAF10 TAT TBC1D29P TCERG1L TMBIM1
TMC2 TMEM132A TMEM9 TNFRSF6B TRAPPC12 TRDN TRIP4 TSLIG3C TTC13 TTC17 TTLL11 TXLNG U2AF1L4 UBE2E2 UBE2J2 UBXN8 UGGT2 UIMC1 USP16 USP17L7 USP3 UST VRTN WDR33 WDR83OS
WNK3 WNT1 WNT3 YY1 ZDHHC9 ZFHX2 ZFP1 ZHX2 ZMYM3 ZNF252P-AS1 ZNF319 ZNF398 ZNF404 ZNF436 ZNF543 ZNF562 ZNF581 ZNF583 ZNF597 ZNF683 ZNF778 ZNF814 ZNF83 ZNF85 ZNF865
ZSWIM9

Set: SK-MEL-2 cell
